microRNA set: ATXN3
Species: Homo sapiens
Database: miEAA, NPInter precursor

microRNAs (10):
hsa-mir-148b, hsa-mir-196a-2, hsa-mir-150, hsa-mir-181c, hsa-mir-24-1, hsa-mir-98, hsa-mir-421, hsa-mir-148a, hsa-mir-181d, hsa-mir-194-2
